Organism: Candida albicans SC5314
Source: Gene Ontology annotations
Aspect: molecular function
Evidence codes: IBA biological aspect of ancestor

Genes annotated directly (1):
- CAALFM_C208420WA (DNA-3-methyladenine glycosylase II): enables, IBA

Further genes annotated to more specific terms (1):
CAALFM_CR10000CA

GO term: alkylated DNA binding
Binding to an alkylated residue in DNA.
Identifier: GO:0032131
Parent terms: is a damaged DNA binding
Child terms with annotated genes: O6-alkylguanine-DNA binding (1)
